# Iron metabolism disease

Organism: Homo sapiens
Source: Harmonizome dataset DISEASES Text-mining Gene-Disease Association Evidence Scores 2025
Set type: disease
Association: gene-disease associations from automated text-mining of biomedical literature
Measurement: association by text-mining

Genes (246):
HAMP, HFE, HJV, TFR2, SLC40A1, SLC11A2, TFRC, CP, FTL, PANK2, TMPRSS6, CYBRD1, IREB2, GPX4, STEAP3, FTH1, BMP6, ACO1, EPO, ATP7B, COASY, PLA2G6, ERFE, C19orf12, FXN,
NCOA4, SLC39A14, FA2H, DCAF17, SLC7A11, HMOX1, HEPH, WDR45, ATP13A2, SLC25A37, ACSL4, IL6, GPT, MB, AIFM2, ALB, HP, SLC3A2, SLC25A28, STEAP1, LTF, PANK1, LPCAT3, FLVCR1, HPX,
ATOX1, CRP, SLC46A1, SLC39A8, ALAS2, PCBP1, IL1B, APP, SLC48A1, GPX6, ISCU, GPX5, SNCA, GPX8, ABCB8, ATP7A, TNF, ABCB7, PRTN3, GPX7, GPX2, GPX3, INS, SLC25A38, MPO,
GDF15, SLC11A1, EPAS1, NFE2L2, SLC33A1, APOE, PXDNL, PXDN, STAT3, NEO1, SCARA5, ACO2, DNAH8, REPS1, F2, IL1A, ABCA3, MT1E, CD163, GLRX5, FECH, LCN2, KEAP1, CD68, COX17,
GTPBP2, HBE1, MON1A, LOX, VPS13A, TGFB1, COPA, HIF1A, ACTB, FTMT, TP53, FBXL5, STEAP2, JAK2, SLC34A2, CPOX, ACVR1, GCH1, ABCB6, IFNG, PTH, CCS, GPT2, LIX1, B2M,
BMPR1A, HBB, CUBN, SERPINA1, CD4, CD8A, VMA22, UROD, TGM2, GAPDH, A2M, CD34, CKM, IL10, IGF1, DHODH, EGLN2, CKB, PAM, CKMT2, CKMT1B, PIGA, SMAD4, SOD1, PTGS2,
ALOX15, CASP3, COMMD1, PIEZO1, SFTPB, CD59, FURIN, MTOR, PCBP2, NFS1, SFTPC, NPPB, PSEN1, TLR4, LRP1, MAPT, FGF23, EGLN1, C3, NFE2, IFNA1, SPTA1, BCS1L, EGLN3, CDAN1,
SFXN1, NPC1, GATA1, PANK3, PINK1, ACE, F3, PKM, HMOX2, LRP2, LYRM4, ASCL4, EMC2, OTUD3, RNF217, AFP, TWSG1, NDUFB11, ACSF2, TH, ALAD, GSR, SLC31A1, GYPA, FDX2,
BMPR2, RPE65, OR2T3, ALAS1, HLA-A, SMAD9, CD55, IL2, G6PD, TYR, CYCS, COX11, SEC23B, EPOR, BMP2, BCL11A, GFAP, CYB561, TBX4, SAMD1, TERF1, KLF1, EIF5B, VDAC2, NKX2-1,
GLS2, ISCA1, GCLC, FLVCR2, H6PD, CXCL8, AIF1, BMP10, VMA12, CCL2, RPL8, PRNP, GDF2, NPC2, POMC, AKT1, SCO1, CCK, PRKN, ELN, NOX4
